# OXYQUINOLINE

Organism: Homo sapiens
Source: Probes & Drugs

Targets (17):
- ALOX12 (arachidonate 12-lipoxygenase, 12S type): biochemical pActivity 5.4
- FFP: biochemical pActivity 5.4
- TSHR (thyroid stimulating hormone receptor): biochemical pActivity 4.55
- COMT (catechol-O-methyltransferase): biochemical pActivity 5.5; cellular pActivity 5.8
- ADRA1A (adrenoceptor alpha 1A): cellular pActivity 4.68
- METAP2 (methionyl aminopeptidase 2): inhibitor; biochemical pActivity 5.69; cellular pActivity 5.58
- LEF: biochemical pActivity 6.0
- HDAC8 (histone deacetylase 8): biochemical pActivity 4.96
- CHRM1 (cholinergic receptor muscarinic 1): cellular pActivity 5.28
- BOTA: biochemical pActivity 5.41
- LMNA (lamin A/C): biochemical pActivity 4.9
- FBXO3 (F-box protein 3): biochemical pActivity 4.92
- KDM4E (lysine demethylase 4E): biochemical pActivity 4.95
- ALDH1A1 (aldehyde dehydrogenase 1 family member A1): biochemical pActivity 5.35
- BLANDM-1: biochemical pActivity 6.04
- METAP1 (methionyl aminopeptidase 1): biochemical pActivity 4.78
- RORC (RAR related orphan receptor C): biochemical pActivity 5.62
